# mannosyl-glycoprotein endo-beta-N-acetylglucosaminidase activity

Organism: Xenopus laevis
Source: Gene Ontology annotations
Aspect: molecular function
Evidence codes: IEA electronic annotation

Catalysis of the endohydrolysis of the N,N'-diacetylchitobiosyl unit in high-mannose glycopeptides and glycoproteins containing the -[Man(GlcNAc)2]Asn-structure. One N-acetyl-D-glucosamine residue remains attached to the protein; the rest of the oligosaccharide is released intact.

Genes annotated directly (1):
- engase.L (endo-beta-N-acetylglucosaminidase L homeolog): enables, IEA

Identifier: GO:0033925
Parent terms: is a hydrolase activity, hydrolyzing O-glycosyl compounds
